pancreatic agenesis 1
Rattus norvegicus, Alliance of Genome Resources disease annotations

A pancreatic agenesis characterized by intrauterine growth retardation that has material basis in homozygous or compound heterozygous mutation in the PDX1 gene on chromosome 13q12.

Identifier: DOID:0061003
Synonyms: PAGEN1
Parent terms: is a autosomal recessive disease; is a pancreatic agenesis
Evidence codes: IEA electronic annotation

Associated genes (1):
- Pdx1 (pancreatic and duodenal homeobox 1): implicated via orthology, IEA based on PDX1 (Hsa)
